Organism: Homo sapiens
Source: Enrichr library CellMarker Augmented 2021
Set type: marker genes of a cell type
Resource: http://biocc.hrbmu.edu.cn/CellMarker/

Genes (98):
ACTL6B, ADCYAP1R1, ADGRA1, AMER2, AMER3, APBA2, APBB1, ASTN1, ATCAY, ATP1A3, ATP1B2, ATP2B3, B3GAT1, CA10, CACNA1B, CACNG7, CACNG8, CALY, CDH22, CELF4, CELF5, CEND1, CLVS2, CNTN2, CPLX2,
CRHR1, CTNNA2, ELAVL3, FAM131B, FRRS1L, FXYD7, GABRA1, GABRA5, GALNT9, GAP43, GDAP1L1, GRIA2, GRM3, HPCAL4, HRH3, HTR5A, JPH4, KCNA2, KCNC1, KCNJ9, KCNQ2, KIF5A, KIF5C, LHFPL4, MMD2,
MYT1L, NAP1L3, NCAN, NEFL, NEFM, NRXN1, OPCML, OTUD7A, PAK5, PDZD4, PIANP, PNMA2, PNMA3, POU6F1, PSD, PTPN5, RBFOX1, RBFOX3, REEP2, RIT2, RUNDC3A, SCN3B, SCRT1, SEZ6L, SLC22A17,
SLC32A1, SLC35F1, SLC8A2, SNAP91, SNCB, SORCS3, ST8SIA3, STMN4, STX1B, SV2A, SYP, SYT11, TCEAL2, TCEAL5, TCEAL6, TMEM130, TMEM151B, TMEM179, TTYH1, TUBB4A, VSTM2B, ZDHHC22, ZFR2

Gene set: Neuron:Embryo
